# ASCL3 (achaete-scute family bHLH transcription factor 3)

Organism: Homo sapiens
Source: ChEA3 tissue library, other lower GI
Content: genes co-expressed with the factor in samples of this tissue

Co-expressed genes (300):
DEFB126, RP1-180M12.1, ICE2P2, RP11-274E6.1, HIGD1AP18, OR2L9P, AJ239318.1, RP11-268I9.1, RP4-592A1.4, PDCL2P2, KRTAP21-4P, SYF2P2, OR3A4P, OR13H1, Z95114.7, RP5-1024G6.9, OR11H2, PRYP4, IGLCOR22-2, OR2A25, IQCF2, KRTAP6-3, RP11-674E16.1, PSG4, RP11-626K17.5,
FABP5P5, KRTAP9-8, MTCO1P51, RPL39P36, RPS26P49, RP11-736N17.9, CSN3, RP11-566K19.5, SSX6P, NEPNP, RP11-3K24.2, AC091180.1, EIF4A1P3, YWHAQP6, FABP7P2, OR2T4, RHEBP3, RP11-432M24.4, RP11-18O15.1, NUS1, RP11-511B23.4, TEX28, AC018892.3, KCND2, RP11-549A6.1,
RP11-368P15.2, MTND5P35, CTD-2561J22.1, RPL39P18, RP11-745A24.3, XTBD1P3, RP11-753B7.2, ASB10, RP11-507D14.4, EBAG9P1, RP11-417J1.3, SPATA16, CTD-2183H9.3, RP11-665E10.5, RP11-700P18.1, IGHVIII-20-2, RECK, RP11-269M20.2, RP5-1087E8.2, IFNA6, CTD-2272D18.2, TRGV11, DPRXP2, RP11-365F18.6, OR2L1P,
AC112229.6, MTND4P14, TRAJ51, SOCS5, RP5-878I13.2, RP11-57A24.2, RP11-754I20.3, RPTN, NIFKP8, RP11-212D19.4, KRT18P35, ELSPBP1, ARPC3P5, DEFB133, RP1-172I22.1, MTATP6P13, AC011742.5, CTB-88F18.3, NIFKP7, RP11-269G24.7, FCF1P9, NF1P7, SLC25A36P1, VN1R110P, SNRPGP15,
AC063976.1, MTCO2P4, OR11I1P, RPL37P4, ARF4P4, RP5-1142J19.2, CTD-3214H19.12, STS, RP13-565O16.2, ZNF679, CTD-2224J9.8, MINAR1, SSU72P6, MMGT1, RP11-449D8.3, HOXD10, RP11-356K22.1, RP4-614C10.4, OR2AE1, RP11-638I2.10, AC139712.2, IFNA14, OR4F14P, IL6ST, RP11-690C23.3,
MTND5P20, CH17-53B9.4, DEFB127, MICC, OR6N2, RP11-737F10.1, CIAO2AP2, TEX13A, RP11-866E20.1, RPS27P20, DYNLT3, TAS2R16, SPPL2C, KRTAP12-3, LL0XNC01-37G1.2, AC006483.5, AC024082.3, OR2T27, TFAMP2, COP1P1, RP11-412B14.2, RP11-49K24.9, IL9, RP11-13L2.1, MKX,
NFAT5, RP11-629O1.4, PTGES3P1, MASP1, HES3, RP11-5P18.1, GPNMB, TAAR6, KRTAP10-8, RP11-75L1.6, ATP5F1EP1, MTCL1P1, AC018696.4, CH17-333M13.2, RP11-95I19.1, PRRG1, VN1R80P, RPS23P3, SEPTIN14P4, NR1H5P, PCDHGB7, RP11-3D23.1, DSTNP1, NCAPGP2, RP11-49I11.3,
RP11-728L1.1, TRAM1, COX7CP1, TRAK2, AL022345.7, FTH1P9, LL0XNC01-39B3.1, PATE2, ZNF285CP, LPAR1, UBE2V2P4, PCDHGA9, PWWP3B, RPL36AP43, NXNL1, AP1S2P1, SSX8P, FNTAP2, OR1I1, F3, FABP5P6, MANSC4, AC140725.7, RP5-1147A1.2, VEGFC,
HNRNPA3P3, RP11-325L12.5, GPR137B, RP11-707G14.8, PLSCR4, RPS23P5, RP3-431A14.4, PRR16, PID1, CYCSP2, RP11-29B11.5, KCNK2, OLFML2A, KIFBP, UBE2V2P3, NIPAL2, ELK4, ZNF449, COX6CP14, PCDHGB2, RP11-62C3.8, RP11-536L3.4, ZEB1, HMGB3P1, SLC38A2,
CTC-571O20.1, NENFP2, PRRX1, WWTR1, MOSPD1, AMY1B, OR5M7P, EOGT, PRDX3P3, TMEM167AP1, OR1D5, RP5-1073F15.1, RP11-697E2.9, RP5-1173P7.1, CH507-254M2.5, TMEM39A, SHOX2, OR4X2, COX6CP10, PCYOX1, TOP1P1, PCDHGA7, RP11-129G17.2, MTND5P19, RP11-599B13.8,
XPOT, CD44, OR3D1P, OR9N1P, OR2T35, RANBP3L, RP11-512N21.1, JAZF1, RP11-277E18.2, CALM2P2, DSEL, RP11-1267H10.2, EIF5AP3, MTATP6P18, ADRA1D, CTA-253N17.1, NIFKP3, RP11-598P20.3, ADAM9, MTND6P15, SEMA5A, OR7D4, RP11-835E18.4, RP11-395B20.2, OR2C1,
DAZ1, KIF26B, S1PR3, OR4E2, CACNA2D1, HMGB3P26, ANKRD28, RP11-265B8.5, GABRR2, AC011290.5, OR1E1, FAM171B, PATE1, SLC2A10, MCCD1P2, FGF7, KDELR3, CTD-2325K12.1, SNAI2, OR10P1, ACVR1, RP11-108F13.2, ZKSCAN8, RP11-1070A24.1, TACR3
